# carboxylic acid catabolic process

Organism: Arabidopsis thaliana
Source: Gene Ontology annotations
Aspect: biological process
Evidence codes: IEA electronic annotation

The chemical reactions and pathways resulting in the breakdown of carboxylic acids, any organic acid containing one or more carboxyl (-COOH) groups.

Genes annotated directly: involved in, IEA (4):
ACX2 ACX3 ACX6 ETFBETA

Further genes annotated to more specific terms (153):
AAE13, AAE3, AAS, ABCD1, ACX1, ACX4, ACX5, ADC1, ADC2, AGL15, AGT, AGT2, AIM1, AlaAT1, ALAAT2, ALDH12A1, ALDH5F1, ALDH6B2, AOAT2, ARGAH1, AT1G01710, AT1G06550, AT1G11860, AT1G12050, AT1G21400,
AT1G21540, AT1G22190, AT1G32470, AT1G36060, AT1G36580, AT1G44542, AT1G60990, AT1G71170, AT1G71180, AT2G04540, AT2G07640, AT2G26800, AT2G30650, AT2G30660, AT2G35120, AT3G06690, AT3G24360, AT3G26115, AT3G55840, AT3G60510, AT4G00520, AT4G10490, AT4G10500, AT4G13360, AT4G16800,
AT4G17260, AT4G20930, AT4G28410, AT4G28420, AT4G29120, AT4G31810, AT4G33150, AT4G34180, AT4G35220, AT5G06580, AT5G09300, AT5G11240, AT5G17380, AT5G21100, AT5G34780, AT5G36160, AT5G38710, AT5G58660, ATGA2OX1, ATGA2OX3, BCAT-1, BCDH BETA1, bHLH093, CHY1, CPNIFS,
CYP707A1, CYP707A2, CYP707A3, CYP707A4, CYP79B2, CYP79B3, DCI1, DELTA-OAT, DIN4, DMR6, DOX1, ECH2, ECHIA, ECI1, EMB1075, ERD5, ETFALPHA, ETFQO, FDH, GA2OX2, GA2OX4, GA2OX6, GA2OX8, GAD, GAD2,
GAD3, GAD4, GAD5, GDCH, GDH1, GDH2, GDH3, GEK1, GGT1, GLDP1, GLDP2, GSTZ1, GSTZ2, HCD1, HGO, HSPRO2, IBR10, IBR3, IVD, KAT5, LCD, LIP1, MCCA, MCCB, MFP2,
MGL, PAL1, PAL2, PAL3, PAL4, PDS1, PEX1, PEX10, PEX12, PEX13, PEX4, PEX6, PKT3, PKT4, PNC1, PNC2, POP2, QPT, REF6, SCP2, SDRB, SUR1, TAT3, TAT7, TED3,
THA1, THA2, UGT71B6

Identifier: GO:0046395
Synonyms: carboxylic acid breakdown; carboxylic acid catabolism; carboxylic acid degradation
Parent terms: is a carboxylic acid metabolic process; is a small molecule catabolic process
Child terms with annotated genes: sulfur amino acid catabolic process (4); aromatic amino acid catabolic process (23); branched-chain amino acid catabolic process (27); L-ascorbic acid catabolic process (1); dicarboxylic acid catabolic process (11); gibberellin catabolic process (11); monocarboxylic acid catabolic process (60); proteinogenic amino acid catabolic process (80); non-proteinogenic amino acid catabolic process (4)
